D-Ribulose 5-phosphate
Homo sapiens, Harmonizome dataset HMDB Metabolites of Enzymes

The D-enantiomer of ribulose 5-phosphate that is one of the end-products of the pentose phosphate pathway. (Chemical Entities of Biological Interest Ontology, CHEBI_17363)

Link: http://www.hmdb.ca/metabolites/HMDB00618
Set type: metabolite
Association: protein-metabolite associations by manual literature curation
Measurement: association by literature curation

Genes (13):
NUDT5 PGD PGM1 PGM3 PRPS1 PRPS1L1 PRPS2 RBKS RPE RPIA TKT TKTL1 TKTL2
